Life stage: 401 min post first-cleavage Ce
Species: Caenorhabditis elegans
Database: WormBase development annotations
Description: The time period encompassing the 401st minute post first cleavage at 20 Centigrade with respect to Sulston's lineage tree.
Identifier: WBls:0000512
Parent terms: is a occurrent; is a C. elegans life stage occurring during comma embryo; part of comma embryo Ce

Genes expressed at this stage: WBPaper00040986 (56):
- cnd-1 (Neurogenic differentiation factor 1)
- dhhc-10 (Palmitoyltransferase)
- tps-2 (Alpha,alpha-trehalose-phosphate synthase;Trehalose-6-phosphate phosphatase C-terminal domain-containing protein)
- saeg-2 (Suppressor of activated egl-4 protein 2)
- myrf-2 (Myelin regulatory factor homolog 2, N-terminal)
- rad-54.L2 (Helicase ARIP4;Helicase ATP-binding domain-containing protein)
- egl-5 (Homeobox protein egl-5)
- moe-3 (CCCH-type zinc finger protein moe-3)
- elt-6 (Transcription factor elt-6)
- lin-39 (Homeobox protein lin-39)
- unc-130 (Forkhead box protein unc-130)
- F21D5.9 (C2H2-type domain-containing protein)
- ceh-16 (Homeobox protein engrailed-like ceh-16)
- egl-27 (Egg-laying defective protein 27;GATA-type domain-containing protein)
- C50F7.5 (Basic proline-rich protein)
- ceh-6 (Homeobox protein ceh-6)
- ttx-3 (LIM/homeobox protein ttx-3)
- cdc-5L (Cell division cycle 5-like protein)
- ama-1 (DNA-directed RNA polymerase II subunit RPB1)
- ges-1 (Gut esterase 1)
- elt-1 (GATA-type domain-containing protein;Transcription factor elt-1)
- sdz-28 (BTB domain-containing protein)
- pha-4 (Defective pharyngeal development protein 4)
- rbm-26 (C3H1-type domain-containing protein;RRM domain-containing protein)
- madf-10 (MADF domain-containing protein)
- C25D7.10 (TPT domain-containing protein)
- nhr-49 (NR LBD domain-containing protein;Nuclear hormone receptor family member nhr-49)
- zip-8 (bZIP transcription factor 8)
- die-1 (C2H2-type domain-containing protein)
- mnm-2 (Zinc finger protein mnm-2)
- nhr-25 (Nuclear hormone receptor family member nhr-25)
- ceh-41 (Homeobox domain-containing protein)
- lin-26 (Transcription factor lin-26)
- cep-1 (Transcription factor cep-1)
- sup-37 (C2H2-type domain-containing protein)
- mab-5 (Homeobox protein mab-5)
- glp-1 (glp-1/Notch intracellular domain)
- attf-4 (AT hook-containing protein attf-4)
- alr-1 (Homeobox ARX homolog alr-1)
- R144.3 (C2H2-type domain-containing protein)
- nfyb-1 (Nuclear transcription factor Y subunit nfyb-1)
- nhr-68 (NR LBD domain-containing protein;Nuclear hormone receptor family member nhr-68)
- nhr-69 (Nuclear hormone receptor family member nhr-69)
- gadr-1 (pseudo)
- dsl-1 (Delta-like protein dsl-1)
- ceh-21 (Homeobox protein ceh-21)
- tbx-8 (T-box transcription factor tbx-8)
- pal-1 (Homeobox protein pal-1)
- fkh-4 (Forkhead box protein fkh-4)
- lsy-27 (Zinc finger protein lsy-27)
- eor-1 (C2H2-type domain-containing protein;Zinc finger protein)
- nhr-23 (Nuclear hormone receptor family member nhr-23)
- nhr-171 (Nuclear receptor domain-containing protein)
- ceh-43 (Homeobox domain-containing protein;Homeobox protein ceh-43)
- swsn-7 (ARID domain-containing protein;SWI/SNF chromatin remodeling complex subunit swsn-7)
- pgp-3 (Multidrug resistance protein pgp-3)
